Organism: Danio rerio
Source: Gene Ontology annotations
Aspect: molecular function
Evidence codes: IEA electronic annotation

Genes annotated directly (1):
- nsd3 (nuclear receptor binding SET domain protein 3): enables, IEA

GO term: histone H3K27 dimethyltransferase activity
Catalysis of the reaction: L-lysyl27-[histone H3] + 2 S-adenosyl-L-methionine = 2 H+ + N6,N6-dimethyl-L-lysyl27-[histone H3] + 2 S-adenosyl-L-homocysteine. This reaction is the successive addition of two methyl groups to the unmethylated lysine residue at position 27 of histone H3, producing histone H3K27me2.
Identifier: GO:0140952
Synonyms: histone H3-K27 dimethylase activity; histone H3K27 dimethylase activity; histone H3K27 mono/dimethylase activity; histone lysine N-dimethyltransferase activity (H3-K27 specific)
Parent terms: is a histone H3K27 methyltransferase activity
